# ethanolamine metabolic process (GO:0006580)

Organism: Mus musculus
Source: miEAA, GO Annotations indirect mature

microRNAs (4):
- mmu-miR-335-3p
- mmu-miR-15a-5p
- mmu-miR-122-5p
- mmu-miR-34b-5p
